GO term: positive regulation of osteoblast proliferation
Species: Gallus gallus
Database: Gene Ontology annotations
Description: Any process that activates or increases the rate or extent of osteoblast proliferation.
Identifier: GO:0033690
Synonyms: up regulation of osteoblast proliferation; up-regulation of osteoblast proliferation; upregulation of osteoblast proliferation
Parent terms: is a positive regulation of cell population proliferation; is a regulation of osteoblast proliferation
Regulates: positively regulates osteoblast proliferation
Aspect: biological process
Evidence codes: IBA biological aspect of ancestor; IEA electronic annotation

Genes annotated directly (1):
- TMEM119 (transmembrane protein 119): involved in, IBA

Genes annotated directly: involved in, IEA (7):
TF, BMP2, HPSE, ITGB3, ITGAV, CYR61, FBLN5
